negative regulation of glial cell apoptotic process (GO:0034351)
Homo sapiens, miEAA, GO Annotations indirect mature

microRNAs (99):
hsa-miR-654-3p, hsa-miR-660-3p, hsa-miR-484, hsa-miR-1976, hsa-miR-15b-5p, hsa-miR-193b-3p, hsa-miR-26b-5p, hsa-miR-505-3p, hsa-miR-150-5p, hsa-miR-4448, hsa-miR-432-5p, hsa-miR-6821-5p, hsa-miR-1268a, hsa-miR-6811-3p, hsa-miR-371b-5p, hsa-miR-1343-3p, hsa-miR-3652, hsa-let-7g-3p, hsa-miR-5703, hsa-miR-376a-3p, hsa-miR-375-3p, hsa-miR-206, hsa-miR-15a-5p, hsa-miR-203a-3p, hsa-miR-34a-5p,
hsa-miR-6772-3p, hsa-miR-3938, hsa-miR-615-3p, hsa-miR-17-3p, hsa-miR-1305, hsa-miR-486-3p, hsa-miR-218-5p, hsa-miR-6847-3p, hsa-miR-5692c, hsa-miR-195-5p, hsa-miR-5692b, hsa-miR-26a-5p, hsa-miR-4430, hsa-miR-585-3p, hsa-miR-3613-3p, hsa-miR-369-3p, hsa-miR-16-5p, hsa-miR-92a-3p, hsa-miR-4796-5p, hsa-miR-181a-5p, hsa-miR-6828-5p, hsa-miR-3675-3p, hsa-miR-1268b, hsa-miR-24-3p, hsa-miR-26a-1-3p,
hsa-miR-129-5p, hsa-miR-4516, hsa-miR-5196-3p, hsa-miR-181b-5p, hsa-miR-1277-5p, hsa-miR-93-5p, hsa-miR-3924, hsa-miR-181d-5p, hsa-miR-4434, hsa-miR-98-5p, hsa-miR-647, hsa-miR-6514-3p, hsa-miR-374b-5p, hsa-miR-4268, hsa-miR-6747-3p, hsa-miR-4505, hsa-miR-142-3p, hsa-miR-155-5p, hsa-miR-190a-3p, hsa-miR-124-3p, hsa-miR-6727-3p, hsa-miR-26a-2-3p, hsa-miR-374a-5p, hsa-miR-410-3p, hsa-miR-4531,
hsa-miR-6731-3p, hsa-miR-7977, hsa-miR-6783-3p, hsa-miR-335-5p, hsa-miR-5787, hsa-miR-5011-5p, hsa-miR-130b-3p, hsa-miR-495-3p, hsa-miR-493-3p, hsa-miR-6856-3p, hsa-miR-6842-3p, hsa-miR-216b-5p, hsa-miR-4254, hsa-miR-214-5p, hsa-miR-505-5p, hsa-miR-518a-5p, hsa-miR-5193, hsa-miR-3690, hsa-miR-4284, hsa-miR-4486, hsa-miR-181c-5p, hsa-miR-4722-3p, hsa-miR-376c-3p, hsa-miR-1-3p
